integrin alpha11-beta1 complex
Homo sapiens, Harmonizome dataset COMPARTMENTS Text-mining Protein Localization Evidence Scores

An integrin complex that comprises one alpha11 subunit and one beta1 subunit. (Gene Ontology, GO_0034681)

Set type: cellular component
Association: protein-cellular component associations from automated text-mining of biomedical literature
Measurement: association by text-mining

Genes (14):
- ITGA11 (integrin subunit alpha 11)
- AGPAT4 (1-acylglycerol-3-phosphate O-acyltransferase 4)
- AGPAT3 (1-acylglycerol-3-phosphate O-acyltransferase 3)
- EMCN (endomucin)
- PLPP3 (phospholipid phosphatase 3)
- ITGA2 (integrin subunit alpha 2)
- MAPK10 (mitogen-activated protein kinase 10)
- COL4A2 (collagen type IV alpha 2 chain)
- MMP10 (matrix metallopeptidase 10)
- ETS1 (ETS proto-oncogene 1, transcription factor)
- IGF2 (insulin like growth factor 2)
- MMP14 (matrix metallopeptidase 14)
- MMP13 (matrix metallopeptidase 13)
- PDGFB (platelet derived growth factor subunit B)
